Malaise
Homo sapiens, Human Phenotype Ontology gene annotations

A feeling of general discomfort, weakness, or lack of health.

Identifier: HP:0033834
Parent terms: is a Constitutional symptom

Genes with this phenotype in their diseases (48):
- PXK (PX domain containing serine/threonine kinase like): Systemic lupus erythematosus (ORPHA:536, very frequent)
- IGHG1 (immunoglobulin heavy constant gamma 1 (G1m marker)): Systemic lupus erythematosus (ORPHA:536, very frequent)
- TNFSF4 (TNF superfamily member 4): Systemic lupus erythematosus (ORPHA:536, very frequent)
- DNASE1 (deoxyribonuclease 1): Systemic lupus erythematosus (ORPHA:536, very frequent)
- P4HA2 (prolyl 4-hydroxylase subunit alpha 2): Giant cell arteritis (ORPHA:397, frequent)
- ITGAM (integrin subunit alpha M): Systemic lupus erythematosus (ORPHA:536, very frequent)
- REST (RE1 silencing transcription factor): Nephroblastoma (ORPHA:654, occasional)
- BANK1 (B cell scaffold protein with ankyrin repeats 1): Systemic lupus erythematosus (ORPHA:536, very frequent)
- C4A (complement C4A (Chido/Rodgers blood group)): Systemic lupus erythematosus (ORPHA:536, very frequent)
- ETS1 (ETS proto-oncogene 1, transcription factor): Systemic lupus erythematosus (ORPHA:536, very frequent)
- DIS3L2 (DIS3 like 3'-5' exoribonuclease 2): Nephroblastoma (ORPHA:654, occasional)
- STAT4 (signal transducer and activator of transcription 4): Systemic lupus erythematosus (ORPHA:536, very frequent)
- TRIP13 (thyroid hormone receptor interactor 13): Nephroblastoma (ORPHA:654, occasional)
- H19 (H19 imprinted maternally expressed transcript): Nephroblastoma (ORPHA:654, occasional)
- IRF5 (interferon regulatory factor 5): Systemic lupus erythematosus (ORPHA:536, very frequent)
- TRIM28 (tripartite motif containing 28): Nephroblastoma (ORPHA:654, occasional)
- MECP2 (methyl-CpG binding protein 2): Systemic lupus erythematosus (ORPHA:536, very frequent)
- IL12B (interleukin 12B): Takayasu arteritis (ORPHA:3287, occasional)
- UBE2L3 (ubiquitin conjugating enzyme E2 L3): Systemic lupus erythematosus (ORPHA:536, very frequent)
- BLK (BLK proto-oncogene, Src family tyrosine kinase): Systemic lupus erythematosus (ORPHA:536, very frequent)
- CR2 (complement C3d receptor 2): Systemic lupus erythematosus (ORPHA:536, very frequent)
- C4B (complement C4B (Chido/Rodgers blood group)): Systemic lupus erythematosus (ORPHA:536, very frequent)
- POU6F2 (POU class 6 homeobox 2): Nephroblastoma (ORPHA:654, occasional)
- ELANE (elastase, neutrophil expressed): cyclic neutropenia (OMIM:162800)
- BRCA2 (BRCA2 DNA repair associated): Nephroblastoma (ORPHA:654, occasional)
- TLR7 (toll like receptor 7): Systemic lupus erythematosus (ORPHA:536, very frequent)
- TNIP1 (TNFAIP3 interacting protein 1): Systemic lupus erythematosus (ORPHA:536, very frequent)
- PDCD1 (programmed cell death 1): Systemic lupus erythematosus (ORPHA:536, very frequent)
- CTLA4 (cytotoxic T-lymphocyte associated protein 4): Systemic lupus erythematosus (ORPHA:536, very frequent)
- JAZF1 (JAZF zinc finger 1): Systemic lupus erythematosus (ORPHA:536, very frequent)
- KLF1 (KLF transcription factor 1): congenital dyserythropoietic anemia type IVb (OMIM:620969, 1/1)
- CTR9 (CTR9 component of Paf1/RNA polymerase II complex): Nephroblastoma (ORPHA:654, occasional)
- ATP7B (ATPase copper transporting beta): Wilson disease (OMIM:277900, 1/1)
- GPC3 (glypican 3): Nephroblastoma (ORPHA:654, occasional)
- PACSIN3 (protein kinase C and casein kinase substrate in neurons 3): congenital myopathy 27 (OMIM:621343, 1/1)
- KIAA0319L (KIAA0319 like): Systemic lupus erythematosus (ORPHA:536, very frequent)
- IRAK1 (interleukin 1 receptor associated kinase 1): Systemic lupus erythematosus (ORPHA:536, very frequent)
- TREX1 (three prime repair exonuclease 1): Systemic lupus erythematosus (ORPHA:536, very frequent)
- TNFAIP3 (TNF alpha induced protein 3): Systemic lupus erythematosus (ORPHA:536, very frequent)
- FCGR3B (Fc gamma receptor IIIb): Systemic lupus erythematosus (ORPHA:536, very frequent)
- HLA-DRB1 (major histocompatibility complex, class II, DR beta 1): Giant cell arteritis (ORPHA:397, frequent); Systemic lupus erythematosus (ORPHA:536, very frequent)
- WT1 (WT1 transcription factor): Nephroblastoma (ORPHA:654, occasional)
- SPP1 (secreted phosphoprotein 1): Systemic lupus erythematosus (ORPHA:536, very frequent)
- MLX (MAX dimerization protein MLX): Takayasu arteritis (ORPHA:3287, occasional)
- PTPN22 (protein tyrosine phosphatase non-receptor type 22): Giant cell arteritis (ORPHA:397, frequent); Systemic lupus erythematosus (ORPHA:536, very frequent)
- IL10 (interleukin 10): Systemic lupus erythematosus (ORPHA:536, very frequent)
- HLA-B (major histocompatibility complex, class I, B): Giant cell arteritis (ORPHA:397, frequent); Takayasu arteritis (ORPHA:3287, occasional)
- FCGR2B (Fc gamma receptor IIb): Systemic lupus erythematosus (ORPHA:536, very frequent)
